# PD230090

Organism: Homo sapiens
Source: Probes & Drugs

Targets (10):
- CYP1A2 (cytochrome P450 family 1 subfamily A member 2): biochemical pActivity 5.75
- CYP2C19 (cytochrome P450 family 2 subfamily C member 19): biochemical pActivity 6.2
- CYP2C9 (cytochrome P450 family 2 subfamily C member 9): biochemical pActivity 5.7
- CYP2D6 (cytochrome P450 family 2 subfamily D member 6 (gene/pseudogene)): biochemical pActivity 6.05
- CYP3A4 (cytochrome P450 family 3 subfamily A member 4): biochemical pActivity 4.9
- HPGD (15-hydroxyprostaglandin dehydrogenase): biochemical pActivity 4.4
- KDM4E (lysine demethylase 4E): biochemical pActivity 4.4
- LMNA (lamin A/C): biochemical pActivity 4.6
- MAPT (microtubule associated protein tau): biochemical pActivity 4.85
- RORC (RAR related orphan receptor C): biochemical pActivity 4.45
